Set: Frontotemporal dementia
Species: Homo sapiens
Database: Enrichr library Rare Diseases AutoRIF Gene Lists
Set type: genes associated with a disease
Resource: https://amp.pharm.mssm.edu/geneshot/

Genes (107):
CA3, VAPB, TAF15, FAS, TYROBP, PHF1, PFN1, VCP, TREM2, ARC, POLE, STAM, ACR, SFPQ, GSK3B, STH, SORT1, PIN1, TMEM106B, KY, CIC, ASL, NPLOC4, MATR3, HDAC6,
SLC6A4, GRN, APP, MAP2, PINK1, NPY, LRRK2, SRI, NPS, UBC, CHCHD10, COIL, GFAP, BAD, MYC, PSD, GNE, TBK1, CIT, CASP3, MSC, TARDBP, LPA, FMR1, GAN,
ATXN2, HTT, MALL, THY1, C9, CSF1R, PSEN1, PALM, EWSR1, MOK, PRNP, NUCLEOLIN, HNRNPA2B1, INHA, BDNF, MTOR, MAPT, RAN, INS, CHCHD2, MPG, RHO, CDK5, APOE, HNRNPA1,
SOD1, CD68, TSPO, PSEN2, CA1, ANG, PDC, GIP, PRKN, TANK, SQSTM1, C9orf72, TNF, ACE, CCNF, SMCR8, CHMP2B, REN, KIT, SLA, SNCA, DCTN1, ECD, TIA1, CA2,
UFD1, HP, UBQLN2, CBS, OPTN, FUS, TG
